Transcription factor: IRF2 (interferon regulatory factor 2) (part 1 of 3)
Species: Homo sapiens
Database: TFLink, small- and large-scale evidence

Targets (10743):
A1CF, A2M, AAAS, AACS, AADAT, AAGAB, AAK1, AAMDC, AAMP, AANAT, AAR2, AARS1, AARS2, AARSD1, AASDH, AASDHPPT, AASS, AATF, ABCA1, ABCA2, ABCA3, ABCA4, ABCA5, ABCA7, ABCB10,
ABCB6, ABCB7, ABCB8, ABCB9, ABCC1, ABCC11, ABCC12, ABCC2, ABCC3, ABCC4, ABCC5, ABCC6, ABCD1, ABCD3, ABCD4, ABCE1, ABCF1, ABCF2, ABCF3, ABHD10, ABHD11, ABHD12, ABHD13, ABHD14A-ACY1, ABHD14B,
ABHD15, ABHD16A, ABHD17B, ABHD18, ABHD2, ABHD3, ABHD4, ABHD5, ABI1, ABI2, ABITRAM, ABL1, ABLIM1, ABLIM2, ABLIM3, ABR, ABRAXAS1, ABRAXAS2, ABT1, ABTB1, ABTB2, ABTB3, ACAA1, ACAA2, ACACA,
ACACB, ACAD10, ACAD11, ACAD8, ACAD9, ACADM, ACADS, ACADSB, ACADVL, ACAP2, ACAP3, ACAT1, ACAT2, ACBD3, ACBD4, ACBD5, ACBD6, ACE2, ACER2, ACHE, ACIN1, ACKR2, ACLY, ACO1, ACO2,
ACOT13, ACOT2, ACOT6, ACOT7, ACOT8, ACOT9, ACOX1, ACOX2, ACOX3, ACP1, ACP2, ACP3, ACP6, ACSF3, ACSL3, ACSL4, ACSL5, ACSL6, ACSM1, ACSM2B, ACSM3, ACSS1, ACSS2, ACSS3, ACTB,
ACTG1, ACTL6A, ACTL6B, ACTMAP, ACTN1, ACTN3, ACTR10, ACTR1A, ACTR1B, ACTR2, ACTR3, ACTR3B, ACTR3C, ACTR5, ACTR6, ACTR8, ACVR1, ACVR1C, ACVR2B, ACY1, ACY3, ACYP1, ACYP2, ADA, ADAM10,
ADAM11, ADAM15, ADAM17, ADAM22, ADAM28, ADAM9, ADAMTS13, ADAMTS14, ADAMTS17, ADAMTS3, ADAMTS6, ADAMTSL4, ADAMTSL5, ADAP2, ADAR, ADARB1, ADAT1, ADAT2, ADAT3, ADCK1, ADCK2, ADCK5, ADCY10, ADCY7, ADD1,
ADD2, ADD3, ADGRA2, ADGRA3, ADGRB3, ADGRE3, ADGRF3, ADGRG3, ADGRG6, ADGRL1, ADH5, ADH6, ADHFE1, ADIPOR1, ADIPOR2, ADISSP, ADK, ADM, ADNP, ADO, ADORA1, ADORA2A, ADPGK, ADPRHL1, ADPRM,
ADPRS, ADRA1A, ADRA1D, ADRA2B, ADRM1, ADSL, ADSS1, ADSS2, AEBP2, AEN, AFDN, AFF1, AFF4, AFG1L, AFG2A, AFG2B, AFMID, AFTPH, AGA, AGAP1, AGAP3, AGBL2, AGBL3, AGBL5, AGFG1,
AGFG2, AGGF1, AGK, AGL, AGMAT, AGO1, AGO2, AGO3, AGO4, AGPAT1, AGPAT3, AGPAT4, AGPAT5, AGPS, AGRN, AGT, AGTPBP1, AGTRAP, AGXT, AHCTF1, AHCY, AHCYL1, AHCYL2, AHDC1, AHI1,
AHNAK, AHR, AHRR, AHSA1, AHSA2P, AHSG, AIDA, AIFM1, AIFM2, AIFM3, AIG1, AIMP1, AIMP2, AIP, AIPL1, AIRIM, AJUBA, AK1, AK2, AK3, AK4, AK6, AK9, AKAIN1, AKAP1,
AKAP10, AKAP11, AKAP13, AKAP17A, AKAP19, AKAP3, AKAP7, AKAP8, AKAP8L, AKAP9, AKIP1, AKIRIN1, AKIRIN2, AKR1A1, AKR1B1, AKR1C1, AKR1C3, AKR1C4, AKR1D1, AKR7A2, AKT1, AKT1S1, AKTIP, ALAD, ALAS1,
ALB, ALCAM, ALDH16A1, ALDH1A2, ALDH1B1, ALDH1L1, ALDH2, ALDH3A2, ALDH3B1, ALDH4A1, ALDH5A1, ALDH6A1, ALDH7A1, ALDH9A1, ALDOA, ALDOC, ALG1, ALG10, ALG10B, ALG11, ALG12, ALG13, ALG14, ALG1L1P, ALG2,
ALG3, ALG5, ALG6, ALG8, ALG9, ALKAL2, ALKBH1, ALKBH2, ALKBH3, ALKBH4, ALKBH6, ALKBH7, ALKBH8, ALMS1, ALOX12B, ALOXE3, ALPK2, ALPL, ALS2, ALYREF, AMACR, AMBP, AMBRA1, AMD1, AMDHD1,
AMDHD2, AMER1, AMER2, AMER3, AMFR, AMIGO2, AMMECR1, AMMECR1L, AMN, AMN1, AMPD2, AMPD3, AMZ2, ANAPC1, ANAPC10, ANAPC11, ANAPC13, ANAPC16, ANAPC2, ANAPC5, ANAPC7, ANG, ANGEL1, ANGEL2, ANGPTL8,
ANKAR, ANKEF1, ANKFY1, ANKHD1, ANKHD1-EIF4EBP3, ANKIB1, ANKLE2, ANKMY2, ANKRA2, ANKRD1, ANKRD10, ANKRD11, ANKRD12, ANKRD13A, ANKRD13B, ANKRD13C, ANKRD13C-DT, ANKRD13D, ANKRD16, ANKRD17, ANKRD2, ANKRD20A3P, ANKRD20A4P, ANKRD23, ANKRD24,
ANKRD26, ANKRD27, ANKRD28, ANKRD31, ANKRD34A, ANKRD35, ANKRD36, ANKRD36B, ANKRD36C, ANKRD37, ANKRD39, ANKRD40, ANKRD42, ANKRD44, ANKRD45, ANKRD46, ANKRD49, ANKRD50, ANKRD52, ANKRD53, ANKRD54, ANKRD6, ANKRD62, ANKRD63, ANKS1A,
ANKS3, ANKS4B, ANKS6, ANKZF1, ANLN, ANO10, ANO3, ANO6, ANO7, ANO8, ANP32A, ANP32B, ANP32E, ANPEP, ANTKMT, ANTXR2, ANTXRL, ANXA11, ANXA2, ANXA2R, ANXA4, ANXA5, ANXA9, AOPEP, AOX1,
AP1AR, AP1B1, AP1G1, AP1G2, AP1M1, AP1S1, AP1S2, AP2A1, AP2A2, AP2B1, AP2M1, AP2S1, AP3B1, AP3B2, AP3D1, AP3M1, AP3M2, AP3S1, AP3S2, AP4B1, AP4E1, AP4M1, AP4S1, AP5B1, AP5M1,
AP5S1, AP5Z1, APAF1, APBA1, APBA3, APBB2, APBB3, APC, APC2, APEH, APEX1, APEX2, APH1A, API5, APIP, APLF, APLP2, APMAP, APOA1, APOA2, APOB, APOBEC3B, APOBEC3C, APOBEC3D, APOBEC3F,
APOBEC3G, APOBR, APOC2, APOC3, APOC4, APOE, APOF, APOH, APOL1, APOL2, APOL3, APOL4, APOL6, APOLD1, APOO, APOOL, APP, APPBP2, APPL1, APPL2, APRT, APTX, AQP10, AQP3, AQP6,
AQP7, AQR, ARAP1, ARAP3, ARB2A, ARCN1, AREG, AREL1, ARF1, ARF3, ARF4, ARF5, ARF6, ARFGAP1, ARFGAP2, ARFGEF1, ARFGEF2, ARFGEF3, ARFIP1, ARFIP2, ARFRP1, ARG1, ARG2, ARHGAP1, ARHGAP11A,
ARHGAP11B, ARHGAP17, ARHGAP18, ARHGAP19, ARHGAP21, ARHGAP22, ARHGAP23, ARHGAP24, ARHGAP25, ARHGAP26, ARHGAP28, ARHGAP29, ARHGAP4, ARHGAP40, ARHGAP44, ARHGAP45, ARHGAP5, ARHGDIA, ARHGEF1, ARHGEF10L, ARHGEF11, ARHGEF12, ARHGEF16, ARHGEF17, ARHGEF18,
ARHGEF19, ARHGEF2, ARHGEF28, ARHGEF3, ARHGEF37, ARHGEF39, ARHGEF7, ARID1A, ARID1B, ARID2, ARID3A, ARID3B, ARID4B, ARID5A, ARIH1, ARIH2, ARK2C, ARK2N, ARL1, ARL13B, ARL14EP, ARL15, ARL16, ARL17A, ARL2,
ARL2-SNX15, ARL4A, ARL4D, ARL5A, ARL5B, ARL6, ARL6IP1, ARL6IP4, ARL6IP5, ARL6IP6, ARL8B, ARLN, ARMC1, ARMC10, ARMC2, ARMC5, ARMC6, ARMC7, ARMC8, ARMC9, ARMCX3, ARMCX5, ARMCX6, ARMH1, ARMH2,
ARMH3, ARNT, ARPC1A, ARPC2, ARPC3, ARPC4, ARPC4-TTLL3, ARPC5, ARPC5L, ARPP19, ARRB1, ARRB2, ARRDC1, ARRDC2, ARRDC3, ARRDC4, ARSB, ARSK, ART4, ART5, ARTN, ARV1, ARVCF, ARX, AS3MT,
ASAH2B, ASAP2, ASAP3, ASB1, ASB13, ASB3, ASB6, ASB7, ASB8, ASCC1, ASCC3, ASF1A, ASF1B, ASGR1, ASGR2, ASH1L, ASH2L, ASIC1, ASIC4, ASL, ASMTL, ASNS, ASPH, ASPHD2, ASPM,
ASPSCR1, ASRGL1, ASTE1, ASTN2, ASXL1, ASXL2, ATAD1, ATAD2, ATAD2B, ATAD3A, ATAD3B, ATAD5, ATAT1, ATE1, ATF1, ATF2, ATF3, ATF4, ATF5, ATF6, ATF6B, ATF7-NPFF, ATF7IP, ATF7IP2, ATG10,
ATG101, ATG12, ATG13, ATG14, ATG16L1, ATG16L2, ATG2A, ATG2B, ATG3, ATG4A, ATG4B, ATG4C, ATG5, ATG7, ATG9A, ATIC, ATL1, ATL2, ATM, ATMIN, ATN1, ATOH8, ATOSA, ATOSB, ATOX1,
ATP10D, ATP11A, ATP11B, ATP11C, ATP13A1, ATP13A2, ATP13A3, ATP13A4, ATP1A1, ATP1A3, ATP1B1, ATP1B3, ATP23, ATP2A2, ATP2A3, ATP2B1, ATP2B4, ATP5F1A, ATP5F1B, ATP5F1D, ATP5F1E, ATP5IF1, ATP5MC1, ATP5MC2, ATP5MC3,
ATP5ME, ATP5MF, ATP5MF-PTCD1, ATP5MG, ATP5MJ, ATP5MK, ATP5PD, ATP5PF, ATP5PO, ATP6AP1, ATP6AP1L, ATP6V0A1, ATP6V0A2, ATP6V0B, ATP6V0C, ATP6V0D1, ATP6V0E1, ATP6V1A, ATP6V1B2, ATP6V1C1, ATP6V1D, ATP6V1E1, ATP6V1F, ATP6V1G1, ATP6V1G2,
ATP6V1G2-DDX39B, ATP6V1H, ATP7A, ATP7B, ATP8A1, ATP8B2, ATP9B, ATPAF1, ATPAF2, ATPSCKMT, ATR, ATRIP, ATRN, ATRX, ATXN1, ATXN1L, ATXN2, ATXN2L, ATXN3, ATXN7, ATXN7L1, ATXN7L2, ATXN7L3, AUH, AUNIP,
AUP1, AURKA, AURKAIP1, AURKB, AUTS2, AVIL, AVL9, AVPI1, AVPR2, AXDND1, AXIN1, AXIN2, AZI2, AZIN1, AZIN2, AZU1, B2M, B3GALNT2, B3GALT4, B3GALT6, B3GAT3, B3GLCT, B3GNT2, B3GNT3, B3GNT8,
B4GALNT1, B4GALT1, B4GALT4, B4GALT5, B4GALT6, B4GALT7, B4GAT1, B9D1, B9D2, BABAM1, BABAM2, BACE1, BACH1, BAD, BAG1, BAG2, BAG3, BAG4, BAG5, BAG6, BAHCC1, BAIAP2, BAIAP2L1, BAIAP2L2, BAK1,
BAMBI, BANF1, BANP, BAP1, BAP18, BARHL1, BATF2, BATF3, BAX, BAZ1A, BAZ1B, BAZ2A, BAZ2B, BBC3, BBIP1, BBLN, BBOF1, BBOX1, BBS1, BBS10, BBS4, BBS5, BBS7, BBS9, BBX,
BCAM, BCAP29, BCAP31, BCAR1, BCAR3, BCAS2, BCAS3, BCAT1, BCAT2, BCCIP, BCDIN3D, BCKDHA, BCKDHB, BCKDK, BCL10, BCL11A, BCL2L1, BCL2L11, BCL2L12, BCL2L13, BCL2L2, BCL3, BCL6, BCL6B, BCL7B,
BCL7C, BCL9L, BCLAF1, BCO2, BCOR, BCORL1, BCR, BCS1L, BDH2, BDP1, BECN1, BEND3, BEND6, BEST1, BET1, BET1L, BEX3, BFAR, BHLHE40, BICD1, BICD2, BICDL1, BICRA, BICRAL, BIN1,
BIN3, BIRC2, BIRC3, BIRC5, BIRC6, BIVM, BIVM-ERCC5, BKGD, BLCAP, BLM, BLMH, BLOC1S1, BLOC1S2, BLOC1S3, BLOC1S4, BLOC1S5, BLOC1S5-TXNDC5, BLOC1S6, BLTP1, BLTP2, BLTP3A, BLTP3B, BLVRA, BLZF1, BMERB1,
BMF, BMI1, BMP1, BMP2K, BMP4, BMPR1A, BMPR2, BMS1, BNIP1, BNIP2, BNIP3, BNIP3L, BOD1, BOD1L1, BOK, BOLA1, BOLA3, BOP1, BORA, BORCS5, BORCS7, BORCS7-ASMT, BORCS8, BPGM, BPHL,
BPIFB2, BPNT1, BPNT2, BPTF, BRAF, BRAP, BRAT1, BRCA1, BRCA2, BRCC3, BRD10, BRD2, BRD3OS, BRD4, BRD8, BRD9, BRF1, BRF2, BRI3, BRI3BP, BRIP1, BRIX1, BRK1, BRME1, BRMS1,
BRMS1L, BROX, BRPF1, BRPF3, BRSK1, BRWD1, BRWD3, BSDC1, BSG, BSN, BST2, BTAF1, BTBD1, BTBD10, BTBD16, BTBD18, BTBD19, BTBD2, BTBD7, BTD, BTF3L4, BTG1, BTG2, BTG3, BTK,
BTN2A2, BTN3A1, BTN3A2, BTN3A3, BTNL9, BTRC, BUB1, BUB1B, BUB3, BUD13, BUD23, BUD31, BYSL, BZW1, BZW2, C10orf143, C10orf53, C10orf55, C11orf24, C11orf52, C11orf65, C11orf68, C11orf71, C11orf98, C12orf43,
C12orf57, C12orf60, C12orf76, C14orf119, C14orf93, C15orf40, C15orf61, C16orf46, C16orf86, C16orf95, C17orf100, C17orf75, C18orf21, C18orf32, C18orf54, C19orf12, C19orf25, C19orf38, C19orf44, C19orf47, C19orf48P, C19orf53, C19orf73, C19orf81, C19orf84,
C1D, C1GALT1, C1GALT1C1, C1GALT1C1L, C1orf105, C1orf122, C1orf159, C1orf174, C1orf198, C1orf232, C1orf35, C1orf50, C1orf52, C1orf74, C1QBP, C1QL4, C1QTNF1, C1QTNF6, C1R, C1RL, C1S, C2, C21orf58, C21orf91, C22orf23,
C22orf39, C22orf46P, C2CD2, C2CD2L, C2CD3, C2CD4A, C2CD5, C2orf42, C2orf68, C2orf69, C2orf72, C2orf76, C2orf81, C2orf92, C3, C3orf18, C3orf38, C3orf86P, C4BPA, C4BPB, C4orf33, C4orf36, C4orf46, C5, C5AR1,
C5orf15, C5orf22, C5orf24, C5orf34, C5orf47, C5orf63, C6orf120, C6orf47, C6orf52, C6orf62, C6orf89, C7orf25, C7orf57, C8G, C8orf33, C8orf44, C8orf76, C8orf82, C8orf88, C9, C9orf40, C9orf43, C9orf72, C9orf78, C9orf85,
CA11, CA13, CA14, CA2, CA5A, CA8, CAAP1, CAB39, CAB39L, CABIN1, CABLES1, CABLES2, CABP5, CACNA1A, CACNA1D, CACNA1F, CACNA1G, CACNA1S, CACNA2D4, CACNB1, CACNB3, CACNB4, CACNG2, CACNG3, CACNG7,
CACTIN, CACUL1, CACYBP, CAD, CADM1, CADPS, CADPS2, CAGE1, CALB1, CALCOCO1, CALCOCO2, CALCRL, CALD1, CALHM5, CALM1, CALM2, CALM3, CALR, CALR3, CALU, CAMK1, CAMK2B, CAMK2D, CAMK2G, CAMK2N1,
CAMKK1, CAMKK2, CAMKMT, CAMLG, CAMSAP1, CAMSAP2, CAMTA1, CAMTA2, CAND1, CANT1, CANX, CAP1, CAP2, CAPG, CAPN1, CAPN10, CAPN13, CAPN14, CAPN15, CAPN2, CAPN5, CAPN7, CAPNS1, CAPRIN1, CAPRIN2,
CAPS, CAPS2, CAPZA1, CAPZA2, CAPZB, CARD10, CARD14, CARD16, CARD19, CARD8, CARF, CARHSP1, CARINH, CARM1, CARMIL1, CARMIL2, CARNMT1, CARS1, CARS2, CASC3, CASK, CASKIN2, CASP1, CASP10, CASP2,
CASP3, CASP4, CASP6, CASP7, CASP8, CASP9, CASS4, CAST, CASTOR2, CASTOR3P, CASZ1, CAT, CATIP, CATSPERD, CATSPERE, CATSPERG, CAV1, CBARP, CBFA2T2, CBFA2T3, CBFB, CBL, CBLB, CBLC, CBLL1,
CBLN2, CBLN3, CBR4, CBS, CBX1, CBX2, CBX3, CBX4, CBX5, CBX7, CBX8, CBY1, CBY3, CC2D1A, CC2D1B, CC2D2B, CCAR1, CCAR2, CCDC102B, CCDC106, CCDC107, CCDC110, CCDC112, CCDC116, CCDC117,
CCDC12, CCDC121, CCDC124, CCDC125, CCDC126, CCDC127, CCDC134, CCDC137, CCDC138, CCDC14, CCDC142, CCDC144NL, CCDC146, CCDC148, CCDC15, CCDC150, CCDC157, CCDC159, CCDC163, CCDC167, CCDC169, CCDC174, CCDC175, CCDC18, CCDC181,
CCDC184, CCDC186, CCDC191, CCDC192, CCDC194, CCDC22, CCDC24, CCDC25, CCDC28A, CCDC28A-AS1, CCDC3, CCDC30, CCDC32, CCDC34, CCDC38, CCDC39, CCDC40, CCDC42, CCDC47, CCDC51, CCDC57, CCDC59, CCDC6, CCDC61, CCDC66,
CCDC68, CCDC69, CCDC7, CCDC71, CCDC71L, CCDC74B, CCDC77, CCDC8, CCDC82, CCDC83, CCDC85A, CCDC85B, CCDC85C, CCDC86, CCDC87, CCDC88A, CCDC88B, CCDC88C, CCDC9, CCDC90B, CCDC91, CCDC92, CCDC97, CCDC9B, CCHCR1,
CCL15, CCL15-CCL14, CCL16, CCL20, CCL25, CCL27, CCM2, CCN2, CCNA2, CCNB1, CCNB1IP1, CCNB2, CCNC, CCND1, CCND2, CCND3, CCNDBP1, CCNE2, CCNF, CCNG1, CCNG2, CCNH, CCNI, CCNJ, CCNJL,
CCNK, CCNL1, CCNL2, CCNT1, CCNT2, CCNYL1, CCP110, CCPG1, CCR3, CCRL2, CCS, CCSAP, CCSER2, CCT2, CCT3, CCT4, CCT5, CCT6A, CCT6B, CCT7, CCT8, CCZ1, CCZ1B, CD164, CD1B,
CD22, CD24, CD274, CD2AP, CD2BP2, CD300LG, CD320, CD40, CD46, CD52, CD53, CD55, CD58, CD59, CD63, CD68, CD70, CD72, CD8A, CD99, CDA, CDADC1, CDAN1, CDC123, CDC14A,
CDC14B, CDC16, CDC20, CDC23, CDC25A, CDC25B, CDC25C, CDC26, CDC27, CDC34, CDC37, CDC37L1, CDC40, CDC42, CDC42BPA, CDC42BPG, CDC42EP1, CDC42EP2, CDC42EP4, CDC42SE1, CDC42SE2, CDC45, CDC50A, CDC5L, CDC6,
CDC73, CDCA2, CDCA3, CDCA4, CDCA5, CDCA7, CDCA8, CDH1, CDH2, CDH23, CDH24, CDHR2, CDHR3, CDIN1, CDIP1, CDIPT, CDK1, CDK11A, CDK11B, CDK12, CDK13, CDK14, CDK18, CDK19, CDK2AP1,
CDK2AP2, CDK3, CDK4, CDK5, CDK5RAP1, CDK5RAP2, CDK5RAP3, CDK6, CDK7, CDK8, CDK9, CDKAL1, CDKL1, CDKL3, CDKL4, CDKN1A, CDKN1B, CDKN2A, CDKN2AIP, CDKN2C, CDKN2D, CDKN3, CDNF, CDON, CDPF1,
CDR2, CDR2L, CDS2, CDT1, CDV3, CDYL, CEACAM1, CEACAM19, CEBPA, CEBPB, CEBPE, CEBPZ, CELF1, CELF3, CELF5, CELSR1, CELSR2, CEMIP, CEMIP2, CEMP1, CENATAC, CENPA, CENPB, CENPBD1P, CENPC,
CENPE, CENPF, CENPK, CENPL, CENPM, CENPN, CENPO, CENPP, CENPQ, CENPS, CENPS-CORT, CENPT, CENPU, CENPW, CENPX, CEP104, CEP112, CEP120, CEP128, CEP131, CEP135, CEP152, CEP162, CEP164, CEP170,
CEP19, CEP192, CEP20, CEP250, CEP290, CEP295, CEP350, CEP41, CEP43, CEP44, CEP55, CEP57, CEP57L1, CEP63, CEP68, CEP70, CEP76, CEP83, CEP85, CEP85L, CEP89, CEP95, CEP97, CEPT1, CERS2,
CERS4, CERS5, CERS6, CERT1, CES2, CES5A, CETN3, CFAP107, CFAP119, CFAP184, CFAP20, CFAP206, CFAP20DC, CFAP210, CFAP251, CFAP263, CFAP276, CFAP298, CFAP298-TCP10L, CFAP36, CFAP410, CFAP418, CFAP43, CFAP46, CFAP52,
CFAP53, CFAP54, CFAP57, CFAP58, CFAP61, CFAP65, CFAP68, CFAP69, CFAP74, CFAP91, CFAP95, CFAP96, CFAP97D1, CFAP99, CFB, CFDP1, CFI, CFL1, CFL2, CFLAR, CGB1, CGGBP1, CGN, CGRRF1, CHAC2,
CHADL, CHAF1A, CHAF1B, CHAMP1, CHCHD1, CHCHD10, CHCHD2, CHCHD3, CHCHD4, CHCHD5, CHCHD6, CHCHD7, CHCT1, CHD1, CHD1L, CHD2, CHD4, CHD6, CHD7, CHD8, CHD9, CHDH, CHEK1, CHEK2, CHERP,
CHFR, CHI3L2, CHIC2, CHID1, CHIT1, CHKA, CHLSN, CHM, CHMP1A, CHMP1B, CHMP2A, CHMP2B, CHMP3, CHMP4A, CHMP4B, CHMP4C, CHMP5, CHMP6, CHMP7, CHN2, CHORDC1, CHP1, CHPF, CHPF2, CHPT1,
CHRAC1, CHRNA4, CHRNA5, CHRNA7, CHRNB2, CHRNB4, CHST11, CHST12, CHST15, CHST2, CHST3, CHSY1, CHTF8, CHTOP, CHUK, CHURC1, CHURC1-FNTB, CIAO1, CIAO2A, CIAO2B, CIAO3, CIAPIN1, CIART, CIB1, CIB2,
CIB4, CIC, CIDEB, CIDEC, CIITA, CILK1, CIMAP3, CIMIP2B, CIMIP2C, CIMIP5, CINP, CIP2A, CIPC, CIRBP, CIRSR, CISD1, CISD2, CISD3, CISH, CIT, CITED1, CITED2, CITED4, CIZ1, CKAP2,
CKAP2L, CKAP5, CKLF, CKLF-CMTM1, CKS1B, CKS2, CLASP1, CLASP2, CLASRP, CLBA1, CLCC1, CLCN2, CLCN3, CLCN6, CLCN7, CLDN1, CLDN12, CLDN14, CLDN16, CLDN23, CLDN6, CLDND1, CLEC16A, CLEC2B, CLHC1,
CLIC1, CLIC2, CLIC3, CLIC4, CLINT1, CLIP1, CLIP2, CLK1, CLK2, CLK3, CLK4, CLN3, CLN5, CLN6, CLN8, CLNS1A, CLOCK, CLP1, CLPB, CLPP, CLPTM1, CLPTM1L, CLPX, CLSPN, CLSTN1,
CLSTN3, CLTA, CLTB, CLTC, CLTCL1, CLU, CLUH, CLUL1, CMBL, CMC1, CMC2, CMC4, CMKLR2, CMPK1, CMPK2, CMSS1, CMTM3, CMTM4, CMTM6, CMTM8, CMTR1, CMTR2, CNBD2, CNBP, CNDP2,
CNEP1R1, CNGA1, CNGA4, CNIH1, CNIH2, CNIH3, CNIH4, CNKSR1, CNKSR3, CNN2, CNN3, CNNM2, CNNM3, CNOT1, CNOT10, CNOT11, CNOT12, CNOT2, CNOT3, CNOT4, CNOT6, CNOT6L, CNOT7, CNOT8, CNOT9,
CNP, CNPPD1, CNPY2, CNPY3, CNPY4, CNST, CNTD1, CNTFR, CNTLN, CNTN2, CNTNAP1, CNTNAP2, CNTRL, CNTROB, COA1, COA3, COA4, COA5, COA6, COA7, COA8, COASY, COBLL1, COCH, COG1,
COG2, COG3, COG5, COG7, COG8, COIL, COL16A1, COL22A1, COL27A1, COL9A2, COLEC11, COLGALT1, COMMD1, COMMD10, COMMD2, COMMD3, COMMD3-BMI1, COMMD4, COMMD5, COMMD6, COMMD8, COMMD9, COMT, COMTD1, COP1,
COPA, COPB1, COPB2, COPE, COPS2, COPS4, COPS5, COPS6, COPS7A, COPS7B, COPS8, COPS9, COPZ1, COQ10A, COQ10B, COQ2, COQ3, COQ4, COQ5, COQ6, COQ8A, COQ8B, COQ9, CORO1A, CORO1B,
CORO1C, CORO2A, CORO6, CORO7, COTL1, COX10, COX11, COX14, COX15, COX16, COX17, COX18, COX19, COX20, COX4I1, COX5A, COX5B, COX6B1, COX6C, COX7A2, COX7A2L, COX7B, COX7C, COX8A, COXFA4,
COXFA4L2, COXFA4L3, CPAP, CPB2, CPD, CPE, CPEB2, CPEB3, CPEB4, CPED1, CPLANE2, CPLX2, CPLX3, CPNE1, CPNE4, CPNE7, CPNE8, CPOX, CPPED1, CPQ, CPS1, CPSF1, CPSF2, CPSF3, CPSF4,
CPSF6, CPSF7, CPT1B, CPT2, CPTP, CPVL, CR1L, CRABP2, CRADD, CRAMP1, CRAT, CRB2, CRBN, CRCP, CREB1, CREB3, CREB3L2, CREB3L4, CREBBP, CREBL2, CREBRF, CREBZF, CREG1, CRELD1, CRELD2,
CREM, CRHR1, CRIM1, CRIP1, CRIP2, CRIPAK, CRIPT, CRK, CRKL, CRLF3, CRLS1, CRNKL1, CRPPA, CRTC1, CRTC2, CRTC3, CRY1, CRY2, CRYBB1, CRYBG1, CRYGC, CRYGS, CRYM, CRYZ, CRYZL1,
CS, CSAD, CSAG1, CSDE1, CSE1L, CSF1, CSF3, CSGALNACT2, CSK, CSKMT, CSMD3, CSNK1A1, CSNK1D, CSNK1E, CSNK1G1, CSNK1G2, CSNK1G3, CSNK2A1, CSNK2A2, CSNK2B, CSPP1, CSRNP1, CSRNP2, CSRP1, CSRP2,
CST3, CST9, CSTB, CSTF1, CSTF2T, CSTF3, CSTPP1, CT55, CT62, CTBP2, CTBS, CTC1, CTCF, CTDNEP1, CTDP1, CTDSP1, CTDSP2, CTDSPL, CTDSPL2, CTH, CTHRC1, CTIF, CTNNA3, CTNNB1, CTNNBIP1,
CTNNBL1, CTNND1, CTNS, CTPS2, CTR9, CTSA, CTSB, CTSC, CTSD, CTSH, CTSO, CTSS, CTSZ, CTTN, CTU1, CTU2, CTXN1, CTXN2, CUEDC1, CUEDC2, CUL2, CUL3, CUL4A, CUL4B, CUL5,
CUL7, CUL9, CUTA, CUTC, CUX1, CWC15, CWC22, CWC25, CWC27, CWF19L1, CWF19L2, CXCL10, CXCL12, CXCL2, CXCL3, CXCR4, CXorf38, CXorf58, CXXC1, CXXC4, CXXC5, CYB561, CYB561A3, CYB561D1, CYB561D2,
CYB5A, CYB5B, CYB5D1, CYB5D2, CYB5R3, CYB5R4, CYB5R5, CYBA, CYBC1, CYBRD1, CYC1, CYCS, CYFIP1, CYFIP2, CYGB, CYLD, CYP17A1, CYP19A1, CYP1A1, CYP20A1, CYP24A1, CYP27A1, CYP2E1, CYP2R1, CYP2U1,
CYP39A1, CYP3A43, CYP46A1, CYP4A11, CYP4F12, CYP4V2, CYP51A1, CYP8B1, CYREN, CYRIB, CYSRT1, CYSTM1, CYTH1, CYTH3, CZIB, DAAM1, DAB1, DAB2, DAB2IP, DACT3, DAGLA, DAGLB, DALRD3, DAP, DAP3,
DAPK1, DAPK2, DAPK3, DARS2, DAXX, DAZAP1, DBF4, DBF4B, DBI, DBN1, DBNDD1, DBNDD2, DBNL, DBP, DBR1, DBT, DCAF1, DCAF11, DCAF12, DCAF13, DCAF15, DCAF16, DCAF17, DCAF5, DCAF6,
DCAF7, DCAF8, DCAKD, DCBLD2, DCDC2, DCHS2, DCK, DCLRE1A, DCLRE1B, DCLRE1C, DCP1A, DCP1B, DCP2, DCPH1, DCTD, DCTN1, DCTN2, DCTN3, DCTN4, DCTN5, DCTN6, DCTPP1, DCUN1D1, DCUN1D2, DCUN1D3,
DCUN1D4, DCUN1D5, DCXR, DDA1, DDAH1, DDB2, DDC, DDHD2, DDI2, DDIAS, DDIT3, DDIT4, DDO, DDOST, DDR1, DDRGK1, DDX1, DDX10, DDX18, DDX19A, DDX19B, DDX21, DDX23, DDX24, DDX25,
DDX27, DDX39A, DDX39B, DDX3X, DDX41, DDX42, DDX46, DDX47, DDX49, DDX5, DDX50, DDX51, DDX52, DDX54, DDX55, DDX56, DDX59, DDX6, DDX60, DDX60L, DEAF1, DECR1, DECR2, DEDD, DEDD2,
DEF6, DEF8, DEFB121, DEK, DELE1, DENND10, DENND1A, DENND1B, DENND1C, DENND2B, DENND3, DENND4A, DENND4B, DENND4C, DENND5A, DENND6A, DENND6B, DENR, DEPDC1, DEPDC1B, DEPDC4, DEPDC5, DEPDC7, DEPP1, DEPTOR,
DERA, DERL1, DERL2, DERL3, DERPC, DESI1, DESI2, DET1, DEXI, DFFA, DFFB, DGAT1, DGAT2, DGCR2, DGCR6L, DGCR8, DGKA, DGKG, DGKQ, DGLUCY, DGUOK, DHCR24, DHCR7, DHDDS, DHDH,
DHFR, DHFR2, DHODH, DHPS, DHRS1, DHRS11, DHRS12, DHRS13, DHRS2, DHRS3, DHRS4L2, DHRS7B, DHTKD1, DHX15, DHX16, DHX29, DHX30, DHX32, DHX33, DHX34, DHX35, DHX36, DHX37, DHX38, DHX40,
DHX57, DHX58, DHX8, DHX9, DIABLO, DIAPH1, DIAPH3, DICER1, DIDO1, DIMT1, DIO1, DIP2A, DIP2B, DIP2C-AS1, DIPK1A, DIPK2A, DIS3, DIS3L2, DISC1, DISP2, DISP3, DIXDC1, DKKL1, DLAT, DLC1,
DLD, DLEU1, DLG1, DLG2, DLG3, DLG4, DLG5, DLGAP4, DLGAP5, DLK2, DLL1, DLL3, DLL4, DLST, DLX1, DLX2, DLX6, DMAC2L, DMAP1, DMD, DMGDH, DMKN, DMTF1, DMTN, DMXL1,
DMXL2, DNA2, DNAAF1, DNAAF10, DNAAF11, DNAAF19, DNAAF3, DNAAF4, DNAAF5, DNAAF6, DNAAF8, DNAAF9, DNAH10, DNAH11, DNAH14, DNAH7, DNAH9, DNAI1, DNAI4, DNAI7, DNAJA1, DNAJA2, DNAJA3, DNAJB1, DNAJB11,
DNAJB12, DNAJB13, DNAJB14, DNAJB2, DNAJB4, DNAJB5, DNAJB6, DNAJB9, DNAJC1, DNAJC10, DNAJC11, DNAJC12, DNAJC14, DNAJC16, DNAJC17, DNAJC18, DNAJC19, DNAJC2, DNAJC21, DNAJC24, DNAJC25, DNAJC25-GNG10, DNAJC27, DNAJC28, DNAJC3,
DNAJC30, DNAJC5, DNAJC6, DNAJC7, DNAJC8, DNAL1, DNASE1, DNASE1L1, DNASE2, DNER, DNLZ, DNM1, DNM1L, DNM2, DNMBP, DNMT1, DNMT3A, DNMT3B, DNPEP, DNPH1, DNTTIP1, DNTTIP2, DOC2A, DOCK1, DOCK11,
DOCK4, DOCK6, DOCK7, DOCK8, DOCK9, DOHH, DOK1, DOK4, DOK6, DOLK, DOLPP1, DONSON, DOP1A, DOP1B, DOT1L, DPAGT1, DPCD, DPF1, DPF2, DPH1, DPH2, DPH3, DPH5, DPH6, DPH7,
DPM1, DPM2, DPM3, DPP3, DPP8, DPP9, DPPA4, DPY19L1, DPY19L3, DPY19L4, DPY30, DPYSL2, DQX1, DR1, DRAM1, DRAM2, DRAP1, DRC10, DRC12, DRC2, DRC4, DRC7, DRC9, DRD3, DRG1,
DRG2, DROSHA, DSC2, DSCAML1, DSCR4, DSCR8, DSN1, DSP, DST, DSTN, DSTYK, DTD1, DTD2, DTL, DTNB, DTNBP1, DTWD1, DTWD2, DTX3L, DTX4, DTYMK, DUS1L, DUS2, DUS3L, DUS4L,
DUSP1, DUSP10, DUSP11, DUSP12, DUSP13B, DUSP14, DUSP16, DUSP19, DUSP28, DUSP3, DUSP4, DUSP5, DUSP6, DUSP7, DUT, DVL1, DVL2, DVL3, DXO, DYM, DYNC1H1, DYNC1I2, DYNC1LI1, DYNC1LI2, DYNC2H1,
DYNC2I1, DYNC2I2, DYNC2LI1, DYNLL1, DYNLRB1, DYNLRB2, DYNLT1, DYNLT2, DYNLT2B, DYNLT3, DYNLT4, DYRK1A, DYRK2, DYRK3, DYRK4, DZANK1, DZIP3, E2F2, E2F3, E2F4, E2F5, E2F6, E2F7, E2F8, E4F1,
EAF1, EAF2, EAPP, EARS2, EBAG9, EBF1, EBNA1BP2, EBPL, ECD, ECE1, ECE2, ECH1, ECHDC1, ECHDC2, ECHS1, ECI1, ECI2, ECPAS, ECSIT, ECT2, EDA2R, EDC3, EDC4, EDEM1, EDEM2,
EDEM3, EDF1, EDRF1, EEA1, EED, EEF1A1, EEF1AKMT1, EEF1AKMT2, EEF1AKMT3, EEF1AKMT4, EEF1AKMT4-ECE2, EEF1B2, EEF1D, EEF1E1-BLOC1S5, EEF2, EEF2K, EEF2KMT, EEFSEC, EEIG1, EEIG2, EEPD1, EFCAB11, EFCAB13, EFCAB14, EFCAB5,
EFCAB7, EFEMP2, EFHB, EFHD2, EFL1, EFNA1, EFNA3, EFNA4, EFNB1, EFNB2, EFNB3, EFR3A, EFTUD2, EGF, EGLN1, EGLN2, EGLN3, EGR1, EGR2, EGR3, EHBP1, EHBP1L1, EHD1, EHD2, EHD3,
EHHADH, EHMT1, EHMT2, EI24, EID2, EID2B, EIF1, EIF1AD, EIF1AX, EIF1AY, EIF1B, EIF2A, EIF2AK1, EIF2AK2, EIF2AK3, EIF2AK4, EIF2B1, EIF2B2, EIF2B3, EIF2B4, EIF2B5, EIF2D, EIF2S1, EIF2S2, EIF3A,
EIF3B, EIF3D, EIF3E, EIF3F, EIF3G, EIF3H, EIF3I, EIF3J, EIF3K, EIF3L, EIF3M, EIF4A1, EIF4A2, EIF4A3, EIF4B, EIF4E2, EIF4EBP2, EIF4EBP3, EIF4ENIF1, EIF4G2, EIF4G3, EIF4H, EIF5, EIF5A, EIF5A2,
EIF5B, EIF6, EIPR1, ELAC1, ELAC2, ELAPOR1, ELAPOR2, ELAVL1, ELAVL3, ELF1, ELF2, ELF3, ELF4, ELK1, ELK3, ELK4, ELL, ELL2, ELL3, ELMO1, ELMOD3, ELOA, ELOB, ELOC, ELOF1,
ELOVL1, ELOVL2, ELOVL3, ELOVL5, ELOVL6, ELOVL7, ELP1, ELP2, ELP3, ELP4, ELP5, ELP6, EMC1, EMC10, EMC2, EMC3, EMC4, EMC6, EMC7, EMC8, EMC9, EMD, EME1, EME2, EMG1,
EMID1, EMILIN2, EML2, EML3, EML4, EML6, EMSY, EMX1, ENAH, ENC1, ENDOD1, ENDOG, ENDOV, ENKD1, ENKUR, ENO1, ENO3, ENOPH1, ENOSF1, ENOX2, ENPP1, ENPP3, ENSA, ENTPD2, ENTPD4,
ENTPD5, ENTPD6, ENTPD7, ENTPD8, ENTR1, ENTREP3, ENY2, EOGT, EOLA1, EOLA2, EP300, EP400, EP400P1, EPAS1, EPB41, EPB41L1, EPB41L4B, EPB41L5, EPC1, EPC2, EPCAM, EPG5, EPHA1, EPHA2, EPHB3,
EPHB4, EPHX1, EPHX2, EPM2A, EPM2AIP1, EPN1, EPO, EPOP, EPOR, EPRS1, EPS15, EPS15L1, EPS8, EPS8L2, EPS8L3, EPSTI1, ERAL1, ERAP1, ERAP2, ERBB2, ERBB3, ERBIN, ERC1, ERCC1, ERCC3,
ERCC4, ERCC5, ERCC6, ERCC6L2, ERCC8, EREG, ERF, ERFL, ERGIC1, ERGIC2, ERGIC3, ERH, ERI1, ERI2, ERI3, ERICH6, ERLEC1, ERLIN1, ERLIN2, ERLN, ERMAP, ERMARD, ERMN, ERMP1, ERN1,
ERO1A, ERO1B, ERP29, ERP44, ERRFI1, ERV3-1, ERVK3-1, ESAM, ESCO1, ESCO2, ESD, ESF1, ESPL1, ESPN, ESPNL, ESR2, ESRP2, ESRRA, ESS2, ESYT1, ESYT2, ESYT3, ETAA1, ETF1, ETFA,
ETFB, ETFBKMT, ETFDH, ETFRF1, ETHE1, ETNK1, ETS1, ETV1, ETV2, ETV3, ETV4, ETV5, ETV6, ETV7, EVA1A, EVA1B, EVI5, EVI5L, EWSR1, EXD1, EXD2, EXD3, EXO1, EXO5, EXOC1,
EXOC2, EXOC3, EXOC3L1, EXOC3L2, EXOC3L4, EXOC4, EXOC5, EXOC6B, EXOC7, EXOC8, EXOG, EXOSC1, EXOSC2, EXOSC3, EXOSC4, EXOSC5, EXOSC6, EXOSC7, EXOSC8, EXOSC9, EXT1, EXT2, EXTL1, EXTL2, EXTL3,
EYA3, EYS, EZH1, EZH2, EZR, F10, F11, F11R, F12, F2, F2R, F2RL1, F2RL3, F3, F5, F7, F8, FA2H, FAABTP, FAAH, FAAH2, FAAP20, FAAP24, FABP1, FADS1,
FADS2, FAF1, FAF2, FAH, FAHD1, FAHD2A, FAIM, FAM107A, FAM107B, FAM110A, FAM110B, FAM111A, FAM114A1, FAM114A2, FAM117A, FAM117B, FAM120A, FAM120B, FAM131A, FAM133B, FAM135B, FAM13A, FAM13B, FAM149B1, FAM151B,
FAM156A, FAM162A, FAM168A, FAM168B, FAM169A, FAM171A2, FAM174B, FAM174C, FAM177A1, FAM182B, FAM184A, FAM185A, FAM186A, FAM187A, FAM193A, FAM193B, FAM199X, FAM204A, FAM20A, FAM20B, FAM20C, FAM216A, FAM217B, FAM219A, FAM220A,
FAM222A, FAM222B, FAM227A, FAM227B, FAM228B, FAM229B, FAM234A, FAM237A, FAM241B, FAM24B, FAM32A, FAM3B, FAM3C, FAM43A, FAM43B, FAM47E, FAM53C, FAM76A, FAM76B, FAM78A, FAM81A, FAM86B1, FAM86B2, FAM89B, FAM8A1,
FAM91A1, FAN1, FANCA, FANCB, FANCC, FANCD2, FANCE, FANCG, FANCI, FANCL, FANCM, FANK1, FAR1, FARP1, FARP2, FARS2, FARSA, FASN, FASTK, FASTKD1, FASTKD2, FASTKD3, FASTKD4, FASTKD5, FAT1,
FAT3, FAU, FBF1, FBH1, FBL, FBLL1, FBN3, FBRS, FBXL12, FBXL13, FBXL14, FBXL16, FBXL17, FBXL18, FBXL19, FBXL20, FBXL3, FBXL4, FBXL5, FBXL6, FBXL9P, FBXO10, FBXO11, FBXO15, FBXO16,
FBXO17, FBXO2, FBXO21, FBXO22, FBXO24, FBXO27, FBXO28, FBXO3, FBXO30, FBXO31, FBXO32, FBXO34, FBXO36, FBXO38, FBXO4, FBXO42, FBXO44, FBXO45, FBXO46, FBXO48, FBXO5, FBXO6, FBXO7, FBXO8, FBXO9,
FBXW11, FBXW2, FBXW5, FBXW7, FBXW8, FBXW9, FCF1, FCGR2A, FCGRT, FCHO1, FCHO2, FCHSD1, FCHSD2, FCSK, FDFT1, FDPS, FDX2, FDXACB1, FDXR, FEM1A, FEM1B, FEN1, FER, FERMT3, FERRY3,
FGA, FGD2, FGD4, FGD6, FGF18, FGF2, FGF20, FGF21, FGF9, FGFR1, FGFR1OP2, FGFR2, FGFR4, FGG, FGGY, FGL1, FH, FHIP1A, FHIP1B, FHIP2A, FHIT, FHL2, FHL3, FHOD3, FIBCD1,
FIBP, FICD, FIG4, FIGN, FILIP1L, FIMP1, FIP1L1, FIRRM, FIS1, FITM2, FIZ1, FKBP10, FKBP11, FKBP14, FKBP15, FKBP1A, FKBP2, FKBP3, FKBP4, FKBP5, FKBP7, FKBP8, FKBP9, FKBPL, FKSG59,
FKTN, FLAD1, FLCN, FLII, FLNA, FLNC, FLOT1, FLOT2, FLRT3, FLT3LG, FLVCR1, FLVCR2, FLYWCH1, FLYWCH2, FMC1, FMNL1, FMNL2, FMNL3, FMO5, FMR1, FN1, FN3K, FN3KRP, FNBP1, FNBP1L,
FNBP4, FNDC3A, FNDC3B, FNDC5, FNDC8, FNIP1, FNIP2, FNTA, FNTB, FOS, FOSB, FOSL1, FOSL2, FOXA1, FOXA2, FOXA3, FOXH1, FOXJ1, FOXJ3, FOXK1, FOXK2, FOXL1, FOXL2, FOXL2NB, FOXM1,
FOXN2, FOXN3, FOXO1, FOXO3, FOXO4, FOXO6, FOXP1, FOXP4, FOXRED1, FPGS, FPGT, FPR1, FRA10AC1, FRAS1, FRAT1, FRAT2, FREM3, FRG1, FRK, FRMD3, FRMD4B, FRMD5, FRMD8, FRRS1, FRS2,
FRS3, FRYL, FSAF1, FSCN1, FSD1, FSD1L, FSIP1, FSIP2, FST, FSTL3, FTCD, FTCDNL1, FTH1, FTL, FTO, FTSJ1, FUBP1, FUBP3, FUCA1, FUCA2, FUNDC1, FUOM, FUS, FUT1, FUT4,
FUT5, FUT6, FUT8, FUZ, FXN, FXR1, FXR2, FXYD5, FXYD6, FYB1, FYB2, FYCO1, FYN, FYRD1, FYTTD1, FZD1, FZD2, FZD3, FZD4, FZD5, FZD9, FZR1, G0S2, G2E3, G3BP1,
G3BP2, G6PC1, G6PC3, G6PD, GAA, GAB1, GABARAP, GABARAPL1, GABARAPL2, GABPA, GABPB1, GABPB2, GABRE, GAD1, GADD45A, GADD45B, GADD45GIP1, GAK, GAL3ST1, GALE, GALK1, GALK2, GALM, GALNS, GALNT10,
GALNT11, GALNT12, GALNT2, GALNT4, GALNT7, GALNT8, GALT, GAMT, GAN, GANAB, GANC, GAPDH, GAPVD1, GAR1, GAREM1, GAREM2, GARNL3, GARRE1, GARS1, GART, GAS2, GAS2L3, GASK1B, GATA2, GATA3,
GATAD1, GATAD2A, GATAD2B, GATB, GATC, GATD1, GATD3B, GATM, GBA1, GBA2, GBF1, GBGT1, GBP3, GBX2, GCA, GCC1, GCC2, GCDH, GCFC2, GCH1, GCHFR, GCK, GCLC, GCLM, GCN1,
GCNT1, GCNT2, GCNT3, GCSH, GDAP1, GDAP2, GDE1, GDF15, GDF5, GDF9, GDI2, GDNF, GDPD1, GDPD5, GDPGP1, GEMIN2, GEMIN4, GEMIN5, GEMIN6, GEMIN7, GEMIN8, GEN1, GET1, GET3, GET4,
GFER, GFI1, GFI1B, GFM1, GFM2, GFOD1, GFOD2, GFPT1, GFUS, GFY, GGA1, GGA2, GGACT, GGCT, GGCX, GGH, GGNBP2, GGPS1, GGT1, GGT5, GGT6, GGT7, GHDC, GHITM, GHRHR,
GHRL, GID4, GID8, GIGYF2, GIMAP2, GIMAP8, GIN1, GINM1, GINS1, GINS3, GINS4, GIPC1, GIPC2, GIPR, GIT2, GJC3, GK, GK5, GKAP1, GLA, GLB1, GLB1L, GLCCI1, GLCE, GLDC,
GLE1, GLG1, GLI1, GLI4, GLIPR1L1, GLIPR1L2, GLIS2, GLMN, GLMP, GLO1, GLOD4, GLOD5, GLRA1, GLRX, GLRX2, GLRX3, GLRX5, GLS, GLS2, GLT8D1, GLT8D2, GLTPD2, GLUD1, GLUD2, GLUL,
GLYCTK, GLYR1, GM2A, GMCL1, GMDS, GMEB1, GMEB2, GMFB, GMIP, GMPPA, GMPPB, GMPR, GMPR2, GMPS, GNA11, GNA13, GNAI2, GNAI3, GNAL, GNAQ, GNAS, GNAT1, GNAT2, GNAZ, GNB1,
GNB1L, GNB2, GNB4, GNB5, GNE, GNG3, GNG4, GNG5, GNG7, GNL1, GNL2, GNL3, GNPAT, GNPDA1, GNPDA2, GNPNAT1, GNPTAB, GNPTG, GNS, GOLGA1, GOLGA2, GOLGA3, GOLGA4, GOLGA5, GOLGA7,
GOLGA8A, GOLGA8B, GOLGB1, GOLIM4, GOLM2, GOLPH3, GOLPH3L, GOLT1A, GOLT1B, GON4L, GON7, GOPC, GORAB, GORASP1, GORASP2, GOSR1, GOSR2, GOT1, GOT2, GP1BB, GP6, GPAA1, GPALPP1, GPAM, GPANK1,
GPAT3, GPAT4, GPATCH11, GPATCH2, GPATCH2L, GPATCH3, GPATCH4, GPATCH8, GPBP1, GPBP1L1, GPCPD1, GPD1L, GPER1, GPHN, GPHRA, GPHRB, GPI, GPKOW, GPLD1, GPN1, GPN2, GPN3, GPNMB, GPR107, GPR108
